Organism: Mus musculus
Source: Mouse Genome Informatics, Mammalian Phenotype annotations of single-gene genotypes

Genes whose perturbation gives this phenotype (55):
- Acp3 (acid phosphatase 3): Acp3<tm1Pivi>/Acp3<tm1Pivi> PMID:18940592
- Adgrg1 (adhesion G protein-coupled receptor G1): Adgrg1<tm1Dgen>/Adgrg1<tm1Dgen>
- Adnp (activity-dependent neuroprotective protein): Adnp<em1Goz>/Adnp<+> PMID:34865853
- Adora1 (adenosine A1 receptor): Adora1<tm1Bbf>/Adora1<tm1Bbf> PMID:11470917; Adora1<tm1Bbf>/Adora1<tm1Bbf> PMID:18940592
- Aff2 (AF4/FMR2 family, member 2): Aff2<tm1Dln>/Y PMID:11923441
- Arx (aristaless related homeobox): Arx<tm1.1Jno>/Y PMID:19587282
- Asic3 (acid-sensing ion channel 3): Asic3<tm1Pig>/Asic3<tm1Pig> PMID:12060708
- Avil (advillin): Avil<tm2(cre)Fawa>/Avil<tm2(cre)Fawa> PMID:30126982
- B3gnt3 (UDP-GlcNAc:betaGal beta-1,3-N-acetylglucosaminyltransferase 3): B3gnt3<tm1Dgen>/B3gnt3<tm1Dgen>
- Bace1 (beta-site APP cleaving enzyme 1): Bace1<tm1Pcw>/Bace1<tm1Pcw> PMID:17099708
- Cacna1a (calcium channel, voltage-dependent, P/Q type, alpha 1A subunit): Cacna1a<tg-la>/Cacna1a<tg-la> PMID:11718712
- Caskin1 (CASK interacting protein 1): Caskin1<tm1.1Tayk>/Caskin1<tm1.1Tayk> PMID:30359304
- Ccdc141 (coiled-coil domain containing 141): Ccdc141<tm1.1Ygi>/Ccdc141<tm1.1Ygi> PMID:27737934
- Cntnap2 (contactin associated protein-like 2): Cntnap2<tm1Pele>/Cntnap2<tm1Pele> PMID:21962519
- Col1a1 (collagen, type I, alpha 1): Col1a1<M1Jrt>/Col1a1<+> PMID:26277094
- Frmpd4 (FERM and PDZ domain containing 4): Frmpd4<tm1.1Pfw>/Frmpd4<tm1.1Pfw> PMID:22561452
- Gabbr1 (gamma-aminobutyric acid type B receptor subunit 1): Gabbr1<tm1Bet>/Gabbr1<tm1Bet> PMID:11498050
- Gabbr2 (gamma-aminobutyric acid type B receptor subunit 2): Gabbr2<tm1Bet>/Gabbr2<tm1Bet> PMID:15240800
- Gabra4 (gamma-aminobutyric acid type A receptor subunit alpha 4): Gabra4<tm1.1Geh>/Gabra4<tm1.1Geh> PMID:17005728
- Gnao1 (guanine nucleotide binding protein, alpha O): Gnao1<tm1Lbi>/Gnao1<tm1Lbi> PMID:9501252
- Grin2a (glutamate receptor, ionotropic, NMDA2A (epsilon 1)): Grin2a<tm1.1Ppao>/Grin2a<tm1.1Ppao> PMID:21725314
- Grk5 (G protein-coupled receptor kinase 5): Grk5<tm1Rjl>/Grk5<tm1Rjl> PMID:10624964
- Kcna1 (potassium voltage-gated channel, shaker-related subfamily, member 1): Kcna1<tm1Tem>/Kcna1<tm1Tem> PMID:9718989
- Kcnd2 (potassium voltage-gated channel, Shal-related family, member 2): Kcnd2<tm1Jmn>/Kcnd2<tm1Jmn> PMID:16600858
- Lmo7 (LIM domain only 7): Lmo7<tm1Tilg>/Lmo7<tm1Tilg> PMID:12761045
- Lrp3 (low density lipoprotein receptor-related protein 3): Lrp3<em1Cya>/Lrp3<em1Cya> PMID:36414669
- Mettl15 (methyltransferase like 15): Mettl15<em1Pvs>/Mettl15<em1Pvs> PMID:35682734
- Mmp24 (matrix metallopeptidase 24): Mmp24<tm1Otin>/Mmp24<tm1Otin> PMID:19805319
- Ndn (necdin, MAGE family member): Ndn<tm1.1Mus>/Ndn<+> PMID:17116257
- Nfkb1 (nuclear factor of kappa light polypeptide gene enhancer in B cells 1, p105): Nfkb1<tm1a(KOMP)Wtsi>/Nfkb1<tm1a(KOMP)Wtsi>
- Ntrk1 (neurotrophic tyrosine kinase, receptor, type 1): Ntrk1<tm2.1Tes>/Ntrk1<tm2.1Tes> PMID:24623787
- Oprl1 (opioid receptor-like 1): Oprl1<tm1Hta>/Oprl1<tm1Hta> PMID:12814369
- Oprm1 (opioid receptor, mu 1): Oprm1<tm1Uhl>/Oprm1<tm1Uhl> PMID:9037090; Oprm1<tm1Jabl>/Oprm1<tm1Jabl> PMID:19528658; Oprm1<IAP>/Oprm1<IAP> PMID:10515257
- P2rx2 (purinergic receptor P2X, ligand-gated ion channel, 2): P2rx2<em1Xzl>/P2rx2<+> PMID:33791800
- Pde8a (phosphodiesterase 8A): Pde8a<tm1Dgen>/Pde8a<tm1Dgen>
- Pitx3 (paired-like homeodomain transcription factor 3): Pitx3<eyl>/Pitx3<eyl> PMID:20033184
- Ppard (peroxisome proliferator activator receptor delta): Ppard<tm1Dgen>/Ppard<+>
- Ppp2r5d (protein phosphatase 2, regulatory subunit B', delta): Ppp2r5d<tm1Vjan>/Ppp2r5d<tm1Vjan> PMID:21482799
- Prx (periaxin): Prx<tm1Brp>/Prx<tm1Brp> PMID:10839370
- Pstpip2 (proline-serine-threonine phosphatase-interacting protein 2): Pstpip2<m1Bcs>/Pstpip2<m1Bcs> PMID:22646813
- Rgs18 (regulator of G-protein signaling 18): Rgs18<tm1.1Ics>/Rgs18<tm1.1Ics> PMID:25405900
- Rgsc796: Rgsc796/Rgsc796<+>
- Scn10a (sodium channel, voltage-gated, type X, alpha): Scn10a<Psm>/Scn10a<Psm> PMID:22087007
- Scn11a (sodium channel, voltage-gated, type XI, alpha): Scn11a<em1Akoi>/Scn11a<+> PMID:27224030
- Sema6c (sema domain, transmembrane domain (TM), and cytoplasmic domain, (semaphorin) 6C): Sema6c<tm1Dgen>/Sema6c<tm1Dgen>
- Shank3 (SH3 and multiple ankyrin repeat domains 3): Shank3<tm1.1Pfw>/Shank3<tm1.1Pfw> PMID:24259569
- Slc40a1 (solute carrier family 40 (iron-regulated transporter), member 1): Slc40a1<tm1Dgen>/Slc40a1<+>
- Slc9a9 (solute carrier family 9 (sodium/hydrogen exchanger), member 9): Slc9a9<tm2d(KOMP)Wtsi>/Slc9a9<tm2d(KOMP)Wtsi> PMID:29362376
- Smn1 (survival motor neuron 1): Smn1<tm5(Smn1/SMN2)Mrph>/Smn1<tm5(Smn1/SMN2)Mrph> PMID:22802075
- Snx11 (sorting nexin 11): Snx11<tm1Zhil>/Snx11<tm1Zhil> PMID:31730264
- Tecpr2 (tectonin beta-propeller repeat containing 2): Tecpr2<em1Wei>/Tecpr2<em1Wei> PMID:33218264
- Thop1 (thimet oligopeptidase 1): Thop1<Gt(CSG163)Byg>/Thop1<Gt(CSG163)Byg> PMID:31431000
- Tlr2 (toll-like receptor 2): Tlr2<tm1Aki>/Tlr2<tm1Aki> PMID:17355971
- Trim14 (tripartite motif-containing 14): Trim14<em1(IMPC)Mbp>/Trim14<em1(IMPC)Mbp>
- Zfhx2 (zinc finger homeobox 2): Zfhx2<tm3Ymri>/Zfhx2<tm3Ymri> PMID:29253101

Phenotype: decreased thermal nociceptive threshold
a lower than average point at which thermal pain sensation is first detectable
Identifier: MP:0003998
Synonyms: increased thermal nociception; reduced latency in hot plate test; reduced thermal nociceptive threshold; thermal hyperalgesia
Parent terms: is a abnormal thermal nociception; is a hyperalgesia
